Organism: Rattus norvegicus
Source: Rat Genome Database disease ontology annotations
Evidence codes: ISO sequence orthology

Genes annotated directly (2):
- Ube2t (ubiquitin-conjugating enzyme E2T): ISO from OMIM; ISO from ClinVar PMID:25741868
- Hira (histone cell cycle regulator): ISO from ClinVar PMID:25741868

Disease: Fanconi anemia complementation group T
A Fanconi anemia that has material basis in compound heterozygous mutation in the UBE2T gene on chromosome 1q32.
Identifier: DOID:0111081
Synonyms: Fanconi anemia of complementation group T; FANCT
Parent terms: is a autosomal recessive disease; is a Fanconi anemia
